Organism: Rattus norvegicus
Source: Rat Genome Database disease ontology annotations
Evidence codes: ISO sequence orthology

Genes annotated directly (1):
- Cstf2 (cleavage stimulation factor subunit 2): ISO from OMIM; ISO from ClinVar PMID:25741868

Disease: X-Linked Intellectual Developmental Disorder 113
A disease characterized by mild speech delay and learning difficulties in affected males. Caused by hemizygous mutation in the CSTF2 gene on chromosome Xq22.
Identifier: DOID:9008931
Synonyms: XLID113
Parent terms: is a syndromic X-linked intellectual disability
